microRNA set: protein O-linked glycosylation via serine
Species: Homo sapiens
Database: miEAA, miRPathDB GO Biological process mature

microRNAs (2):
- hsa-miR-6885-5p
- hsa-miR-328-5p
